# 3,4-dihydroxybenzoate catabolic process

Organism: Escherichia coli K-12
Source: Gene Ontology annotations
Aspect: biological process
Evidence codes: IEA electronic annotation

The chemical reactions and pathways resulting in the breakdown of 3,4-dihydroxybenzoate.

Genes annotated directly (1):
- paaJ (beta-ketoadipyl-CoA thiolase): involved in, IEA

Identifier: GO:0019619
Synonyms: protocatechuate breakdown; protocatechuate catabolic process; protocatechuate catabolism; protocatechuate degradation
Parent terms: is a catechol-containing compound catabolic process; is a 3,4-dihydroxybenzoate metabolic process; is a monocarboxylic acid catabolic process
